pronephric nephron tubule development
Homo sapiens, Gene Ontology annotations

The process whose specific outcome is the progression of a pronephric nephron tubule over time, from its formation to the mature structure. The pronephric nephron tubule is an epithelial tube that is part of the pronephric nephron and connects the filtration unit (glomerulus or glomus) of the pronephros to the pronephric duct.

Identifier: GO:0039020
Parent terms: is a nephron tubule development; part of pronephric nephron development
Aspect: biological process
Evidence codes: IGI genetic interaction

Genes annotated directly (1):
- HNF1B (HNF1 homeobox B): involved in, IGI with UniProtKB:P29674 PMID:15355349; IGI with UniProtKB:Q9PUK5 PMID:15355349
